Organism: Nakaseomyces glabratus CBS 138
Source: Gene Ontology annotations
Aspect: molecular function
Evidence codes: IEA electronic annotation

Genes annotated directly (1):
- CAGL0E02783g: enables, IEA

Further genes annotated to more specific terms (34):
- CAGL0B03641g
- CAGL0F00517g
- CAGL0M02189g
- PFY1 (profilin)
- CAGL0H09438g
- CAGL0G10065g
- CAGL0G04895g
- SLA2 (Sla2p)
- CAGL0K02783g
- AIP1 (Aip1p)
- COF1 (cofilin)
- CAGL0K07095g
- CAGL0K01595g
- BNR1 (formin BNR1)
- CAGL0K03487g
- CAP2 (F-actin-capping protein subunit beta)
- CAGL0L10626g
- CAGL0L05104g
- CAGL0G05049g
- ABP1 (Abp1p)
- CAGL0K01133g
- CAGL0G09735g
- CAGL0H07755g
- VIK1 (Vik1p)
- CAGL0G07909g
- CAGL0L08338g
- CAGL0M12595g
- CAGL0D02200g
- CAGL0M07898g
- CAGL0D05962g
- CAGL0L05390g
- CAGL0I07029g
- CAGL0J08206g
- CAGL0D02684g

GO term: cytoskeletal protein binding
Binding to a protein component of a cytoskeleton (actin, microtubule, or intermediate filament cytoskeleton).
Identifier: GO:0008092
Parent terms: is a protein binding
Child terms with annotated genes: actin binding (22); tubulin binding (10); myosin binding (2)
